negative regulation of glial cell proliferation
Drosophila melanogaster, Gene Ontology annotations

Any process that stops or decreases the rate or extent of glial cell proliferation.

Identifier: GO:0060253
Parent terms: is a negative regulation of cell population proliferation; is a negative regulation of gliogenesis; is a regulation of glial cell proliferation
Regulates: negatively regulates glial cell proliferation
Aspect: biological process
Evidence codes: IGI genetic interaction; IMP mutant phenotype

Genes annotated directly (7):
- ago (archipelago): involved in, IGI with slmb PMID:19346490
- hpo (hippo): involved in, IMP PMID:22069188
- kibra (kibra): involved in, IMP PMID:22069188
- Mer (Merlin): involved in, IMP PMID:22069188
- Ntan1 (N-terminal amidohydrolase 1): involved in, IMP PMID:30002129
- slmb (supernumerary limbs): involved in, IGI with ago PMID:19346490
- wts (warts): involved in, IMP PMID:22069188
